PRAMEF17 (Homo sapiens): relations recorded in curated interaction databases

PRAMEF17 interacts with AIP (IntAct/BioGRID) [PMID 28514442, 33961781]; AMBRA1 (BioGRID) [PMID 33961781]; CUL2 (IntAct/BioGRID) [PMID 28514442, 33961781]; DDA1 (BioGRID) [PMID 33961781]; DNAAF11 (BioGRID) [PMID 33961781]; GNB2 (IntAct/BioGRID) [PMID 28514442]; HSPD1 (IntAct/BioGRID) [PMID 28514442, 33961781]; NDUFAF7 (IntAct/BioGRID) [PMID 28514442, 33961781]; PRAMEF10 (IntAct/BioGRID) [PMID 28514442, 33961781]; TRAPPC5 (BioGRID) [PMID 33961781].